GO term: regulation of mRNA splicing, via spliceosome
Species: Xenopus tropicalis
Database: Gene Ontology annotations
Description: Any process that modulates the frequency, rate or extent of mRNA splicing via a spliceosomal mechanism.
Identifier: GO:0048024
Synonyms: regulation of nuclear mRNA splicing, via spliceosome
Parent terms: is a regulation of RNA splicing; is a regulation of mRNA processing
Regulates: regulates mRNA splicing, via spliceosome
Child terms with annotated genes: regulation of alternative mRNA splicing, via spliceosome (31); negative regulation of mRNA splicing, via spliceosome (2); positive regulation of mRNA splicing, via spliceosome (1)
Aspect: biological process
Evidence codes: IBA biological aspect of ancestor; ISS sequence or structural similarity

Genes annotated directly (1):
- larp7 (La ribonucleoprotein domain family member 7): acts upstream of or within, ISS

Genes annotated directly: involved in, IBA (4):
hnrnpk, qki, son, srrm1

Further genes annotated to more specific terms (33):
- ncoa4 (nuclear receptor coactivator 4)
- celf3 (CUGBP, Elav-like family member 3)
- nova2 (neuro-oncological ventral antigen 2)
- srsf3 (serine/arginine-rich splicing factor 3)
- nsrp1 (nuclear speckle splicing regulatory protein 1)
- rbfox1 (RNA binding fox-1 homolog 1)
- smu1 (SMU1, DNA replication regulator and spliceosomal factor)
- rbm7 (RNA binding motif protein 7)
- celf1 (CUGBP Elav-like family member 1)
- wtap (WT1 associated protein)
- rbm15b (RNA binding motif protein 15B)
- celf5 (CUGBP Elav-like family member 5)
- eif4a3 (eukaryotic translation initiation factor 4A3, gene 1)
- celf2 (CUGBP, Elav-like family member 2)
- rbm8a (RNA binding motif protein 8A)
- khdrbs1 (KH domain containing, RNA binding, signal transduction associated 1)
- rbm15 (RNA binding motif protein 15)
- ythdc1 (YTH N6-methyladenosine RNA binding protein C1)
- nova1 (neuro-oncological ventral antigen 1)
- srsf10 (serine/arginine-rich splicing factor 10)
- rbm24 (RNA binding motif protein 24)
- puf60 (poly(U) binding splicing factor 60KDa)
- fmr1 (fragile X messenger ribonucleoprotein 1)
- rbm25 (RNA binding motif protein 25)
- tia1 (TIA1 cytotoxic granule-associated RNA binding protein)
- khdrbs3 (KH domain containing, RNA binding, signal transduction associated 3)
- pcbp2 (poly(rC) binding protein 2)
- rbfox2 (RNA binding fox-1 homolog 2)
- rbm5 (RNA binding motif protein 5)
- arglu1 (arginine and glutamate rich 1)
- khdrbs2 (KH domain containing, RNA binding, signal transduction associated 2)
- rbfox3 (RNA binding fox-1 homolog 3)
- celf4 (CUGBP, Elav-like family member 4)
